Organism: Mus musculus
Source: Mouse Genome Informatics, Mammalian Phenotype annotations of single-gene genotypes

Genes whose perturbation gives this phenotype (15):
- Atp2a2 (ATPase, Ca++ transporting, cardiac muscle, slow twitch 2): Atp2a2<tm1Fwuy>/Atp2a2<tm1Fwuy> PMID:11679415
- Crebbp (CREB binding protein): Crebbp<tm1Reck>/Crebbp<+> PMID:14517255
- Egln1 (egl-9 family hypoxia-inducible factor 1): Egln1<tm1Fong>/Egln1<tm1Fong> PMID:16966370
- Ep300 (E1A binding protein p300): Ep300<tm1Reck>/Ep300<+> PMID:14517255
- Flrt2 (fibronectin leucine rich transmembrane protein 2): Flrt2<tm1Rob>/Flrt2<tm1Rob> PMID:21350012
- Foxp1 (forkhead box P1): Foxp1<tm1Eem>/Foxp1<tm1Eem> PMID:15342473
- Gata4 (GATA binding protein 4): Gata4<tm1Grg>/Gata4<+> PMID:22589735
- Nprl3 (nitrogen permease regulator-like 3): Nprl3<tm1.1Drhi>/Nprl3<tm1.1Drhi> PMID:22538705
- Pparg (peroxisome proliferator activated receptor gamma): Pparg<tm1Rev>/Pparg<tm1Rev> PMID:10549290
- Rbpms (RNA binding protein gene with multiple splicing): Rbpms<em1Eno>/Rbpms<em1Eno> PMID:35472321
- Srsf5 (serine and arginine-rich splicing factor 5): Srsf5<em1Nju>/Srsf5<em1Nju> PMID:34622152
- Vcam1 (vascular cell adhesion molecule 1): Vcam1<tm1Roml>/Vcam1<tm1Roml> PMID:7539357
- Vegfa (vascular endothelial growth factor A): Vegfa<tm1.1Nagy>/Vegfa<tm1.1Nagy> PMID:10952892
- Ywhae (tyrosine 3-monooxygenase/tryptophan 5-monooxygenase activation protein, epsilon polypeptide): Ywhae<tm1Awb>/Ywhae<tm1Awb> PMID:23071090; Ywhae<tm1Awb>/Ywhae<+> PMID:23071090
- Zfpm2 (zinc finger protein, multitype 2): Zfpm2<tm1Sho>/Zfpm2<tm1Sho> PMID:10892744

Further genes annotated to more specific terms (5):
Fgfr2, Gja1, Mapk11, Shroom3, Sptbn1

Phenotype: thin ventricle myocardium compact layer
reduced thickness of the ventricular portion of the outer, dense layer of the myocardium
Identifier: MP:0010556
Synonyms: thin ventricle myocardium compact zone; thin ventricular myocardial compact layer; thin ventricular myocardial compact zone
Parent terms: is a thin myocardium compact layer; is a ventricle myocardium hypoplasia
Child terms with annotated genes: thin left ventricle myocardium compact layer (4); thin right ventricle myocardium compact layer (2)
